GO term: monoatomic ion channel activity
Species: Rattus norvegicus
Database: Gene Ontology annotations
Description: Enables the facilitated diffusion of a monoatomic ion (by an energy-independent process) by passage through a transmembrane aqueous pore or channel without evidence for a carrier-mediated mechanism. May be either selective (it enables passage of a specific ion only) or non-selective (it enables passage of two or more ions of same charge but different size).
Identifier: GO:0005216
Parent terms: is a monoatomic ion transmembrane transporter activity; is a channel activity
Child terms with annotated genes: voltage-gated monoatomic ion channel activity (175); monoatomic anion channel activity (94); monoatomic cation channel activity (329); mechanosensitive monoatomic ion channel activity (16); ligand-gated monoatomic ion channel activity (178); temperature-gated ion channel activity (4)
Aspect: molecular function
Evidence codes: IC inferred by curator; IDA direct assay; IEA electronic annotation; ISO sequence orthology; ISS sequence or structural similarity

Genes annotated directly (11):
- Kcnh2 (potassium voltage-gated channel subfamily H member 2): enables, IDA PMID:11804849; IEA
- Chrna7 (cholinergic receptor nicotinic alpha 7 subunit): enables, IC (positively regulates ERK1 and ERK2 cascade) PMID:17898229; IEA; ISO
- Tmem120a (transmembrane protein 120A): enables, ISS; ISO
- Asic1 (acid sensing ion channel subunit 1): enables, IDA PMID:9707631
- Calhm5 (calcium homeostasis modulator family member 5): enables, ISS; IEA; ISO
- Kcna4 (potassium voltage-gated channel subfamily A member 4): enables, IDA PMID:2384173; IEA
- Clcn3 (Cl-/H+ antiporter 3): enables, IDA PMID:10915634
- Kcnd3 (potassium voltage-gated channel subfamily D member 3): enables, IDA PMID:10325948; IEA
- Kcnd2 (potassium voltage-gated channel subfamily D member 2): enables, IDA PMID:10325948; IEA
- Trpm8 (transient receptor potential cation channel, subfamily M, member 8): enables, IDA PMID:11882888; IEA; ISO
- Asic2 (acid sensing ion channel subunit 2): enables, IDA PMID:14976185; ISO

Genes annotated directly: enables, IEA; ISO (10):
- Trpv3 (transient receptor potential cation channel, subfamily V, member 3)
- Trpa1 (transient receptor potential cation channel, subfamily A, member 1)
- Kcnk3 (potassium two pore domain channel subfamily K member 3)
- Gabrb3 (gamma-aminobutyric acid type A receptor subunit beta 3)
- Trpv1 (transient receptor potential cation channel, subfamily V, member 1)
- Chrna4 (cholinergic receptor nicotinic alpha 4 subunit)
- Trpm5 (transient receptor potential cation channel, subfamily M, member 5)
- Cnga2 (cyclic nucleotide gated channel subunit alpha 2)
- Gjd3 (gap junction protein, delta 3)
- Trpm1 (transient receptor potential cation channel, subfamily M, member 1)

Genes annotated directly: enables, IEA (157):
Cacna1a, Cacna1b, Cacna1c, Cacna1d, Cacna1e, Cacna1f, Cacna1g, Cacna1h, Cacna1i, Cacna1s, Catsper1, Catsper2, Catsper3, Catsper4, Chrna1, Chrna10, Chrna2, Chrna3, Chrna5, Chrna6, Chrna9, Chrnb1, Chrnb2, Chrnb3, Chrnb4,
Chrnd, Chrne, Chrng, Cnga1, Cnga3, Cnga4, Cngb1, Cngb3, Gabra1, Gabra2, Gabra3, Gabra4, Gabra5, Gabra6, Gabrb1, Gabrb2, Gabrd, Gabre, Gabrg1, Gabrg2, Gabrg3, Gabrp, Gabrq, Gabrr1, Gabrr2,
Gabrr3, Glra1, Glra2, Glra3, Glra4, Glrb, Gria1, Gria2, Gria3, Gria4, Grid1, Grid2, Grik1, Grik2, Grik3, Grik4, Grik5, Grin1, Grin2a, Grin2b, Grin2c, Grin2d, Grin3a, Grin3b, Hcn1,
Hcn2, Hcn3, Hcn4, Htr3a, Htr3b, Hvcn1, Itpr1, Itpr2, Itpr3, Kcna1, Kcna10, Kcna2, Kcna3, Kcna5, Kcna6, Kcna7, Kcnb1, Kcnb2, Kcnc1, Kcnc2, Kcnc3, Kcnc4, Kcnd1, Kcnf1, Kcng1,
Kcng2, Kcng3, Kcng4, Kcnh1, Kcnh3, Kcnh4, Kcnh5, Kcnh6, Kcnh7, Kcnh8, Kcnma1, Kcnq1, Kcnq2, Kcnq3, Kcnq4, Kcnq5, Kcns1, Kcns2, Kcns3, Kcnu1, Kcnv1, Kcnv2, Nalcn, P2rx1, P2rx2,
P2rx3, P2rx4, P2rx5, P2rx6, P2rx7, Ryr1, Ryr2, Ryr3, Scn10a, Scn11a, Scn1a, Scn2a, Scn3a, Scn4a, Scn5a, Scn7a, Scn8a, Scn9a, Slc9c1, Slc9c2, Tpcn1, Tpcn2, Tpte2, Trpc4, Trpc5,
Trpm2, Trpm3, Trpm4, Trpv2, Trpv4, Trpv5, Trpv6

Genes annotated directly: enables, ISO (4):
Gjc1 Kcnn2 Scnn1g Trpc6

Shown not to apply (4):
- Mcub (mitochondrial calcium uniporter dominant negative subunit beta): enables, ISO
- Mlc1 (modulator of VRAC current 1): enables, ISO
- Tmem120a : enables, ISO
- Tmem120b (transmembrane protein 120B): enables, ISO

Further genes annotated to more specific terms (246):
Lrrc8e, Ano1, Cacna2d3, Tmem38a, Cacng7, Ttyh3, Tspoap1, Clca4l, Clic4, Pex5l, Kcnj10, Htr1b, Aqp1, Cacnb4, Clic1, Ano6, Atp5po, Cacng3, Clic3, Psen1, Tmem63b, Chgb, Trpm7, Tmc4, Abcc9,
Tmco1, Atp5pf, Atp5pd, Kcnk2, Ano10, Mcoln2, Kcne3, Lrrc8d, Slc24a1, Clcn4, Pkd1l3, Cacna2d2, Kcnab1, Kcnk6, Trpc3, Scn3b, Lrg1, Sec61a2, Vdac3, Kcnmb4, Atp5f1d, Clcn5, Trpm6, Scnn1b, Kcnk12,
Ghitm, Scn2b, Tmem87a, Vdac1, Lrrc8b, Cftr, Ano5, Slc26a8, Kcnk5, Kcnk18, Tmem38b, Asic4, Clcn1, Clca5, Best4, Oca2, Tmem43, Calhm3, Cachd1, Clcnkb, Lrrc52, Slc26a9, Taf3, Atp5f1c, Sec61a1,
Kcnk16, Mfsd8, Clca1, Clcnka, Best3, Clcn6, Kcnj1, Clca2, Slc1a4, Ano2, Kcnmb1, Ano4, Kcnj12, Kcne2, Tmem150c, Atp5f1e, Faim2, Piezo2, Cacng5, Tmc7, Ccdc51, Asic5, Atp5mc1, Cacng1, Atp5me,
LOC100361879, Slc24a4, Tmem37, Calhm4, Kcnip2, Panx3, Cacng2, Mcu, Clic2, Stim2, Ttyh2, Slc17a3, Kcnn3, Grina, Clca4, Pkd1l2, Ano8, Kcnj11, Kcnj16, mt-Atp6, Slc4a11, Otop2, Kcnn4, Tmc1, Cacnb2,
Cacna2d1, Calhm2, Slc26a7, Slc7a11, Vdac2, Snap25, Slc6a4, Abcc8, Slc24a5, AABR07051831.1, Ncs1, Grm7, Atp5mg, Pkd1, Cacng8, Kcnj3, Orai1, Gpm6a, Tmem175, Tmc3, Stim1, Bnip1, Ano9, Kcnj4, Best1,
Asic3, Clcn2, Kcne1, Mcoln1, Ttyh1, Sting1, Slc1a7, Mcoln3, Calhm1, Kcnk4, Atp5pb, Cacna2d4, Oprm1, Slc26a11, Tmem63c, Kcnmb2, Slc24a2, Kcnt1, Orai2, Kcnk10, Otop3, Pacc1, Tmem63a, Ano7, Kcnj9,
Tmbim7, Kcnk7, Lrrc38, Fxyd4, Piezo1, Tmc6, Tmbim6, Kcnj2, Trpc2, Pkd2l2, Clic5, Kcnk15, Kcnab2, Otop1, Tmc5, Rimbp2, Kcnj14, Clcn7, Tmc2, Orai3, Atp5f1a, Kcne5, Kcnn1, Best2, Scnn1a,
Cacnb1, mt-Atp8, Kcnk13, Kcnk1, Pkdrej, Kcnk9, Slc1a1, Xndc1n, Aqp6, Calhm6, Tomm40, Unc80, Kcnj13, Bsnd, Lrrc8c, Cacnb3, Kcne4, Lrrc55, Kcnmb3, Lrrc8a, Tmem109, Clic6, Kcnt2, Slc17a8, Clns1a,
Kcnj5, Pkd1l1, Slc17a6, Kcnj6, Kcnab3, Kcnj8, Cacng4, Atp5mf, Lrrc26, Trpc1, Gphra, Kcnj15, Anxa6, Scn4b, Slc24a3, Slc17a7, Atp5f1b, Pkd2l1, Clcc1, Panx1, Trpc7
